Organism: Rattus norvegicus
Source: Reactome, Enrichment Map gene sets
Note: members projected from human orthologs

Genes (29):
- Atg12 (autophagy related 12)
- Atg5 (autophagy related 5)
- Atg9a (autophagy related 9A)
- Csnk2a1 (casein kinase 2 alpha 1)
- Csnk2a2 (casein kinase 2 alpha 2)
- Csnk2b (casein kinase 2 beta)
- Fundc1 (FUN14 domain containing 1)
- Map1lc3a (microtubule-associated protein 1 light chain 3 alpha)
- Map1lc3b (microtubule-associated protein 1 light chain 3 beta)
- Mfn1 (mitofusin 1)
- Mfn2 (mitofusin 2)
- Mterf3 (mitochondrial transcription termination factor 3)
- Optn (optineurin)
- Pgam5 (PGAM family member 5, mitochondrial serine/threonine protein phosphatase)
- Pink1 (PTEN induced kinase 1)
- Prkn (parkin RBR E3 ubiquitin protein ligase)
- Sqstm1 (sequestosome 1)
- Src (SRC proto-oncogene, non-receptor tyrosine kinase)
- Tbk1 (TANK-binding kinase 1)
- Tomm20 (translocase of outer mitochondrial membrane 20)
- Tomm22 (translocase of outer mitochondrial membrane 22)
- Tomm40 (translocase of outer mitochondrial membrane 40)
- Tomm5 (translocase of outer mitochondrial membrane 5)
- Tomm7 (translocase of outer mitochondrial membrane 7)
- Tomm70 (translocase of outer mitochondrial membrane 70)
- Ulk1 (unc-51 like autophagy activating kinase 1)
- Vdac1 (voltage-dependent anion channel 1)
- Vdac2 (voltage-dependent anion channel 2)
- Vdac3 (voltage-dependent anion channel 3)

Pathway: Mitophagy
Identifier: R-RNO-5205647.1
